Disease: congenital merosin-deficient muscular dystrophy 1A
Species: Rattus norvegicus
Database: Alliance of Genome Resources disease annotations
Description: A congenital muscular dystrophy characterized by autosomal recessive inheritance of muscle weakness that is apparent at birth or in the first 6 months of life and frequent development of periventricular white matter abnormalities that has material basis in homozygous or compound heterozygous mutation in the LAMA2 gene on chromosome 6q22.
Identifier: DOID:0110636
Synonyms: CMD1A; congenital muscular dystrophy due to laminin alpha2 deficiency; LAMININ ALPHA 2-RELATED DYSTROPHY; MDC1A; merosin-deficient congenital muscular dystrophy; merosin-negative congenital muscular dystrophy
Parent terms: is a congenital muscular dystrophy; is a autosomal recessive disease
Evidence codes: IEA electronic annotation

Associated genes (1):
- Lama2 (laminin subunit alpha 2): implicated via orthology, IEA based on LAMA2 (Hsa), Lama2 (Mmu), lama2 (Dre)
